Organism: Arabidopsis thaliana
Source: Plant Cistrome DAP-seq (O'Malley et al. 2016)
Assay: DAP-seq on PCR-amplified, unmethylated leaf genomic DNA
Peaks: 9210
Target rule: peak summit from 1,000 bp upstream to 200 bp downstream of the gene start

Genes with a peak near their start (3154):
AT2G39690, EXO70G2, AT1G58420, AT1G61540, DEX1, AKR4C11, AT5G10340, AT5G07650, AT2G47115, AT3G07250, AT1G07070, DGR2, AT5G01880, AT5G08415, AT2G16190, IGMT2, AT3G01060, AT5G64640, AT1G27580, ATCHX5, AT1G01570, AT3G07620, PIRL2, AT5G08050, BRCA2(IV),
AT5G08090, AT1G23390, AT4G33370, LFY, AT3G17410, AT5G61340, AT5G20060, AT3G59890, RALFL25, ATVPS33, AT2G39630, GPP1, AT4G20760, PDX2, AT1G65500, AT2G29810, WRKY18, ERL1, PIN1AT, AT5G44720, AT5G35890, AT3G61240, AT3G62950, AT3G58450, AT4G25410,
emb1967, NIG, UCC2, AT5G27990, emb2735, AT2G16240, AGT2, PRS3, AT4G39700, SULA, AT1G45100, AT2G45685, AT1G54670, AT5MAT, NQR, AT1G64130, EDA36, AT5G17670, AT1G48950, SIRANBP, PHT4;2, AT3G03920, KOR2, AT1G01920, AT2G44130,
JAZ6, LINC2, AT5G57510, AT1G73550, AT3G58676, ARF19, AT5G19680, MAPKKK7, AT4G29370, HB26, AT5G17660, AT5G08540, AT2G21690, AT5G05190, AT5G38520, EC1.5, CPNIFS, MED6, AT5G60380, NRPC1, FC1, AT5G24500, GG1, NRPA1, AT1G34150,
AT5G15853, AT1G09820, MAA3, LTI30, FOLT1, UTR1, ASA1, ASPGA1, AT2G15327, AT1G03280, AT1G54890, AT2G15420, PFN2, AT5G43590, AT2G47530, AT1G46840, AT1G28540, AT1G13820, AT1G36070, AT5G49430, AT3G27420, AT5G58110, AT2G48075, AT5G08060, AT1G71740,
AT5G66564, AT5G24593, AT3G15110, PBC2, AT4G08593, TCTP, AT4G33905, AT1G35350, AT5G03944, ATRER1C1, AT3G08880, AT1G64370, PIF3, AT2G16200, AT3G50140, ARI3, ARR6, AT1G09010, AT5G57890, AT2G16710, CPK16, AT1G31835, LEA4-5, SIG2, AT1G05675,
AT5G35370, AT5G39640, ATPC2, AT2G30320, AT5G13260, PIPK11, PAPS3, AT1G42430, AT4G28990, AT2G03130, FRI, PP2A-2, AT4G13500, AT3G03290, DRNL, ABCB20, STE1, AT1G20515, AT1G67720, TAF12, HBP5, AT5G54970, AT1G73570, AT4G32510, ORC6,
AT2G01020, AT3G19895, AT3G53930, CKS, AT4G13720, RPA2, AT5G41760, AT2G22955, AT4G01023, AT2G42650, AT3G05545, AT5G26840, UGT71B1, AT3G09750, AT4G34310, AT1G11940, TRN2, AT5G06810, EMB1303, AT3G11450, SDH2-2, GATA15, NIP3;1, AT1G14205, AT5G25800,
AT1G16310, AT1G33350, AT2G22482, AT1G10000, AT2G21237, AT2G16660, PFI, AT3G46080, AT2G43550, AT4G14260, AT4G16710, AT4G31980, AT3G27270, PAD3, ABA1, AT5G05240, AT1G04425, AT4G33560, AT1G71730, AT3G02700, TRH1, AT5G55855, AT1G71850, ATRPAC42, AT4G20095,
SR34b, AT5G17165, AT5G18800, SPDS2, FBH2, PDIL5-1, SIRB, AT5G04420, AT4G34690, AT2G15830, AT1G02410, GH9B18, MTO2, EIF2, NPGR1, AT3G19630, AT5G63480, AT1G69470, RLM3, AT3G56840, AT1G55950, AT1G06380, AT3G58760, AT5G12010, HVA22K,
AT3G06320, AT4G30250, AT2G02370, NFD6, AT2G26840, CIPK7, CFM2, AT1G14190, UCC3, AT5G11880, AT4G05370, AT2G35540, HA2, AT4G34360, AT5G04970, AT3G13800, AT1G49170, AT3G02900, AT1G48570, AT3G20300, AT5G35375, AT1G55890, AT4G19900, AT5G16235, AT1G33330,
AT1G80170, AT4G15475, AT3G47030, APR2, AT5G59960, AT2G42020, AT1G65240, AT3G04490, AT5G16280, AT5G19570, MSRB5, AT2G27290, SUVR4, MBD11, AR401, AT1G47900, ERF71, AT5G35930, CKX3, AT5G19950, AT2G04230, AT1G72110, AT1G75420, RECQL2, YSL6,
AT2G42770, AT3G01340, AT3G06570, AT1G52220, AT1G78990, AT1G30845, AT3G50790, NRPB11, NACA3, AT2G18900, AT3G01472, AT5G08350, AT2G24060, AT1G53330, MIR777, AT3G56870, AT3G25960, PPa6, AT1G80140, AT1G77020, ATL63, AT3G55600, AT4G14390, AT1G36745, UCP3,
SAMBA, HRD, RSW10, GulLO5, SQS1, PYL13, ATERDJ3A, AT2G33793, AT3G07115, XND1, AT3G52390, PTF1, AT3G53580, AT2G39520, AT5G16860, FAR6, ACA11, MSL6, AT1G67670, AT5G60030, AT1G53633, AT4G21820, AT5G03660, BIOF, AT4G27340,
XCP2, AT1G15230, FAD5, AT5G07090, AT1G80720, ALN, PHT3;1, NBS1, AT4G12240, AT3G15200, AT2G42780, AT5G20890, AT3G57220, AT5G55670, AT2G24410, HAP2, AT5G02240, CRSH, AT1G47310, AT4G34910, AT1G33840, AT3G02790, AT4G40065, AT2G47360, AT4G21310,
ZFP8, AT3G12345, SYNC3, AT3G10440, AT1G15170, SULTR1;2, AT1G11060, AT3G44400, AT1G54120, HEB1, AT1G20370, VIP4, GSL1, AT1G21680, FHIT, AT3G02670, EDA4, TAT3, AT4G25070, AT5G08055, AT5G55460, CBL3, TRM25, AT4G19940, PRF3,
emb1796, AT5G19300, AT2G02570, NAC077, GAMMA-TIP, AT3G06950, AT3G10680, AT3G32930, AT5G38360, AAE17, AT5G60820, PTP1, RPN8A, AT2G44870, AT2G47250, AT1G50603, HY5, AT2G20270, AT4G26230, AT1G71070, ATP-PRT1, AT3G15115, AT5G27400, SWI3B, AT3G25660,
AT1G64107, CRT1b, AGO2, AT1G72170, AT3G06640, AT5G55040, AT5G19940, RLP14, AT3G18310, BXL1, AT5G07950, AT2G02410, AT1G04945, GA3OX4, AT5G01070, AT5G27470, FZL, SDN2, AT1G69150, AT4G21020, AT5G35604, XIC, STM, AT2G35920, AT2G20690,
CIPK18, AT4G31695, AT5G19900, AT3G09980, MBD4, AT3G12870, OTP43, AT3G58050, AT1G28570, AT2G47870, AT3G54510, AT2G35430, AT5G10710, AT4G20290, IMD1, AT5G11840, GTA2, TAF11b, AT5G60964, VIP3, AT2G31018, EXT10, AT3G15040, ERL2, INVH,
TT12, AT4G04925, AT1G05925, BGLU46, AT4G00342, AT3G08630, AT1G57770, AT1G52750, AT5G17070, AT3G57450, RBL3, AT5G59770, MIR845a, GSTU12, XRCC3, ENODL2, APO4, HWI1, AT5G41850, AT5G61865, AT1G05960, AT2G13422, AT4G28780, AT5G14230, PERK14,
ABO5, CRCK2, emb1473, NRPD2B, AT5G64320, DECOY, ENO1, BBX10, AT3G56130, MGP3, MYB25, TGA4, AT5G07225, GUN4, SHA, AT5G59140, AT1G15240, DHS1, AT4G32785, AT2G02160, LST8-1, AT1G74545, PNC1, AT1G75650, RAP2.11,
AT4G33940, AT2G16365, AT1G08270, AT1G07901, AT3G58440, AT5G25570, AT3G61763, AT5G57950, AT1G72530, AT5G10130, ROC5, AT3G41768, AT3G12390, AT3G09380, AT5G22150, ATS2, SLK3, AT4G17245, UBC27, AT1G15930, AT5G03870, NAC015, YLMG1-1, AT5G62140, AT3G53950,
AT3G55690, AT1G36150, UBC32, AT4G16215, UBC25, AT3G29310, UBP2, VMA10, AT4G20006, AT5G11720, AT3G62040, AT5G10700, PSD1, PBD2, AT2G43120, AT2G48080, AT2G37820, AT1G12440, UBP7, AT1G68580, AMT1;1, AT5G06110, AT3G63020, GFA2, AT1G56180,
AT5G19030, NF-YC4, AT5G46430, AT1G02370, AT5G46020, ARP5, AT3G19500, AT3G25011, ATPUP13, AHG1, SPL2, AT3G02645, AT3G51570, LBD2, AT4G10500, CPK15, AT3G07522, SQE3, MEE4, AT4G08867, NIC2, AT5G25600, AT3G28193, AT1G27135, AT3G25013,
GGPS6, AT1G19680, RPL3B, SSP4, AT1G18090, AT2G43140, AT5G10060, AT1G13910, CYP71A19, AT3G22670, MAP2A, AT4G01330, XIF, AT5G04000, AT1G20290, AT3G52440, AT2G36350, CIB22, AT3G13228, CRK3, AT5G62840, AT1G32620, AT3G24040, AT4G39870, CYP38,
AT1G51805, AT5G21105, CDKC2, AT4G15030, AT5G41980, MSRB3, AT4G31150, AT3G26700, AT5G65550, AT3G53630, AT2G32170, AT4G02160, PSRP2, LACS6, PGIP1, HXK3, AT5G16340, GRF8, AT3G25060, AT3G05540, AT4G29415, AT3G59640, VPS45, AT2G18876, AGP23,
PEX13, AT3G47540, PSB27, AT3G09440, LPA1, RABA4B, AT4G38660, AT2G22400, IMPL1, AT3G50430, AT2G45520, NOF1, AT1G79070, AT3G08530, MYBC1, mtACP3, HDT4, AT5G38680, AT1G02305, AT3G51010, AT5G55580, AT3G41762, AT3G52860, AT5G47160, AT5G28237,
LOH1, RUL1, CDF1, AT2G32600, AT3G09735, MAC5C, AT3G17350, CAT6, VFB1, AT5G18740, AT5G17630, AT1G79870, AT2G25570, SLP1, AT2G44860, AT2G33006, PP2-B1, AT5G46380, AT4G34780, AT5G43420, AT1G10320, AT1G73110, AT4G19150, AT1G51830, AT3G26130,
AT3G29300, AT1G17640, AT4G39590, ATXR2, AT3G10986, AT4G14240, CLE41, AT1G08280, IAA6, AT2G10608, AT4G36808, AT1G51840, WIP3, TAR1, AT3G58110, AT2G36320, AT1G04290, AT1G19600, SOS5, LSU1, BBX30, AT1G56540, PDS1, ASHR2, AT3G57570,
AT5G05710, HP6, AT4G34265, AT4G15260, AT5G08250, ECT11, AT3G55960, NF-YC7, AAE5, AT1G15810, AT4G24380, AT5G54940, AT1G12030, EMB93, AT5G66562, AT3G56020, AT2G18400, AT1G19960, AT1G01760, DEAR2, CYP71B21, AT1G70420, LFR, AT4G28290, AT1G76920,
AT5G40670, AT3G22410, CTF18, SAR3, AT5G45973, AT3G07460, AT3G28550, AT5G55100, AT1G48650, WRKY38, AT5G01760, AT4G26870, AT1G03810, AT4G33355, AT3G51560, CAK4, AT3G14075, DAU2, PUB9, AT4G36370, AT3G15055, AT5G11980, AT3G15260, AT3G56810, AT1G20100,
AT4G38225, AT5G18390, DHDPS1, KDTA, RHD1, AT3G06665, AT3G15780, AT3G28956, AT5G62150, AT5G14440, AT3G21620, AT5G56670, VPS35C, AT1G68710, AT5G45210, AT5G06755, SHH2, AT4G08630, AT5G64730, TOM40, AT1G04420, TH1, AT5G50780, AT5G66090, AT2G47680,
AT5G54550, AT2G40660, GLIP6, RHS16, FBH4, AT3G18410, AT5G40860, AT4G30680, AT3G54625, SIP2, AT5G03030, AT4G07932, AT1G31950, AT3G13030, PAL1, AT3G63380, AT1G62181, AT5G06010, AT4G30662, PSAT1, SARA1A, AT3G08870, AT3G55580, AT5G27330, AT2G41640,
AUG7, PI4K GAMMA 7, AT3G13277, AT1G67792, AT1G11640, AT4G07990, AT2G21190, MURE, AT5G62370, AT1G57630, PI-4KBETA2, AT5G53850, AT5G55220, GUN5, CYP71B9, AT1G74270, AT4G16915, AT5G49370, AT5G09890, AT1G71180, AHG2, AT3G25790, ARL1, APK2A, PHS1,
SDN1, AT4G14730, AT5G44220, AT1G44125, AT5G65615, AT2G44255, HSA32, ADL6, AT5G64710, PLIM2c, AT3G47836, AT1G32570, AT1G73875, AT2G17705, GRP20, AT5G36960, AT5G32470, AT1G75335, PDE320, PTAC3, AT3G05990, AT5G52420, AT5G03460, UMAMIT4, ATH9,
AT4G24175, SIB1, AT2G33255, TBL37, ESP4, AT1G06070, ABCG8, AT2G37870, AT2G33847, CHX16, AT3G03130, AT2G38660, CSLE1, UGE3, AT4G22940, AT2G27650, AT4G28670, AT2G20920, AT3G08820, CYP709B2, FLA17, HIT3, OTC, AT2G37362, GS1,
HMGB2, MUTE, AT3G21755, AT2G03110, AT1G69070, AT1G29740, AT3G53690, AT3G08640, AT5G13350, EXT6, AT2G34610, AT1G11540, AT1G12450, DFO, AT5G66860, AT5G25440, AT1G48200, AT4G18465, ERF11, AT3G45400, AT2G47340, AT5G19110, EMB3143, AT5G44450, PIFI,
AT3G62710, AT2G32415, AT4G13710, STP11, AT1G11930, AT3G61080, AT2G23070, PDAT, AT1G15590, AT3G11460, AT5G55600, AT2G23780, AT1G14345, AT4G39952, AT1G18830, PFC1, AT3G19480, AT2G21290, GSTU13, RANGAP2, PMT2, AT2G43137, AT1G16740, AT5G35380, AT4G04760,
LBD22, AT3G62200, BON2, RDH2, ENODL7, CKA2, LRX3, AT4G35380, ROS3, AT1G53080, ALPHA-VPE, AT1G23590, AT4G15890, AT1G11660, AT3G11810, AT5G22355, ERF10, MEF8, AT4G30630, AT4G30150, AT1G18940, AGP16, AT4G34810, AT5G64540, AT4G01400,
AT3G03456, AT1G20110, PGP1, LCR67, AT3G57790, PRA1.E, AT5G18380, AT5G55135, AT3G54470, PUB49, NHO1, AT2G25310, MAPKKK15, AT5G02180, AT3G09570, NFU4, FUT12, AT1G18420, AT4G19500, AT1G47497, AT2G44065, AT1G70110, AT1G22890, TIP, AT2G30300,
AT5G66390, NRAMP6, NDL1, AT4G39230, AT3G21215, AT3G17720, AT4G02405, AT1G50740, AT1G29530, AT5G46390, AT3G07290, AT3G27330, RIC7, AT4G13130, PDCB1, PGM, AT1G70380, TOM22-V, WRKY51, AT4G00305, AT3G26020, ELF7, AT1G64490, AT1G72855, MYC3,
TOC64-III, AT1G48210, AT1G72270, AT2G34510, AT2G23060, NAC032, PP2-A15, TOM7-2, AT1G62160, AT5G55360, AT3G19540, AT1G15415, AT2G04860, GGPS4, AT5G41265, GDI, SUVH3, AT5G05370, AT2G43760, AT3G04960, AT5G38990, AT1G25400, AT3G27416, CNX1, AT3G29305,
AT3G58795, PHOT2, AT3G30456, TIM44-1, OVA9, AT5G22870, EXO70B2, RABA2D, emb2458, AT3G09060, UPS2, AT5G20660, STT3A, AT5G09380, SPPL3, FTSH11, AT1G42480, RPT6A, AT1G31460, AT2G17630, AT1G08900, AT3G07910, SYP132, AT3G23460, AT1G09580,
THM1, AT1G72500, AT1G57690, AT1G49680, AT4G07950, AT5G08720, BAM6, AT1G23950, AT3G24580, AT1G51405, AT2G45060, NUDT21, AT3G54366, AT3G22980, AT3G09550, KT5, XDH2, AT1G15540, HTB2, AT4G00585, AT1G21327, AT1G12855, AT5G60630, AT3G02760, FRS2,
AT2G39300, AT5G55560, AT5G06360, RALFL24, AT5G54300, BSK10, SKOR, AT1G11710, DRS1, AT1G78030, ERF13, NUDT22, AT5G26890, AT1G67450, IMD2, AT5G65340, AT5G63080, AT3G45110, RLK, AT3G58470, AT2G35765, AT2G15610, AT4G13630, AT1G75200, CKX7,
STN8, AT3G02290, AT3G11250, AT2G15695, RBL7, PAD1, GRF6, AT2G37730, AT2G17710, AT1G05080, U6-26, AT4G15810, PRF1, AT5G20110, AT5G60840, AT3G21805, AT1G19470, SUB1, AT1G74280, AT1G75640, BGAL14, AT4G24320, QWRF6, AT2G47960, AT1G15970,
AT5G65440, AT1G63980, AT3G29580, ABR1, AT4G16748, WRKY7, AT5G07400, AT1G33100, GIP1, AT4G35730, PP2-B11, SLO1, AT1G66130, CYP71A25, OWL1, MCCB, ATZW10, MCM8, AT1G33110, AT5G45700, UBP21, AT3G01850, MBF1A, AT3G47840, AT1G55240,
FHA2, AT4G28310, CPK5, AT5G10650, BON3, AT1G53290, AT2G26160, AT3G50200, AT2G06000, AT2G43770, AT5G43245, AT4G33060, BCDH BETA1, TPS11, GulLO4, AT2G23680, PDE247, FAS2, AT5G25450, AT2G37320, AT2G34100, AT5G66558, AT5G41940, AT2G23110, AT1G45110,
AT5G53260, AT1G77420, AKN2, MAC5A, CLUB, AT3G32940, MAP2B, AT3G07340, TAPX, ATS1, AT3G19410, PRMT10, AT1G73050, MORF3, CHR42, AMT1;4, RHA3A, UPL1, AT5G01940, NTRB, AT1G51990, AT3G54250, CSLB01, AT2G20330, AT3G44006,
AT5G41750, LTP, AT3G13740, PHB7, NUP1, AT1G47271, AT4G10950, AT3G59660, PP2CG1, AT2G22030, AT4G30097, CPSF73-II, EXP3, AT1G11040, AT1G60380, ATSYP24, AT5G26330, TOM20-3, AT1G15150, PFK6, AT1G05780, AT2G40760, AT3G02120, AT2G02400, AT5G53895,
PCFS4, AT3G07440, AT3G24510, AT2G46662, AT3G60410, AT5G03420, AT5G14450, AT3G01520, PHB4, AT3G49080, AT5G66080, AT5G27370, SLP2, AT3G48240, ZEU1, bZIP16, AT1G29950, AT1G12130, ABCG19, AT5G27980, ACT11, SCL21, AT1G08210, AT5G03590, NF-YB12,
AT3G41761, AT3G01630, AT5G51540, AT2G01610, AT2G36260, GlcNAc1pUT1, Tic20-I, AT1G19210, AT2G47540, AT5G52380, BEN1, AT2G40050, AT2G41120, AT5G61180, AT3G62620, AT2G18200, AT3G13223, AT5G03090, MES14, GAUT7, AT3G56830, AT4G17453, Cand7, AT1G10330, AT2G36210,
AT1G75000, FYD, SS3, AT2G24395, CKA3, APEM9, NRPE7, AT4G32110, RLK902, UMAMIT9, AT2G25760, AT5G55060, BIP3, AT1G68500, AT5G15815, NRPD4, LEW3, AT5G63000, CBR, NTRC, AT5G27860, UGT71B6, AT5G08420, OEP6, AT5G19370,
CLE40, AT1G54930, AT1G65030, AT3G47890, PAB3, AE7, AT1G15175, TMN7, AT1G10310, CAD5, AT2G46190, AT4G33770, AT1G53010, AT5G40970, AT5G45950, AT4G26225, AT1G67020, QUA1, PRMT3, AT1G44224, ZCF125, AT5G07230, ALD1, AT4G23930, AT1G28650,
AT5G22730, AT1G10890, AT3G05937, AT3G43250, AT2G40316, AT4G23530, ACD2, AT1G34580, AT1G74240, AT5G37460, AT5G22700, AT2G32315, AT1G28720, GAUT3, NRPD2A, AT5G63380, MAPKKK17, AT4G09630, PMSR2, AT5G08200, GTR2, AT4G03950, AT3G10030, AT1G77340, AT2G28600,
AT3G52260, AT1G03022, AT3G25805, NS1, CLH1, AT2G28990, SGT1A, PSBR, HDG3, AT4G28564, AT3G03341, AT4G21065, AT2G01220, AT5G15400, EXT12, AT5G50880, AT1G17232, BLOS1, SNF7.1, SULTR3;1, AT2G13440, UBC9, RPE, AGL30, POLGAMMA1,
AT2G44710, AT4G02655, AT4G01040, LBD15, UMAMIT7, AT2G37840, AT2G23100, AT5G52030, AT3G61545, ENODL19, AT4G25635, AT4G18460, PME2, AT1G14780, AT1G27530, AT5G07960, AT2G28460, AT1G65280, AT5G09560, PSAT, AT1G53780, SFGH, AT3G13840, DIN11, AT4G31060,
TET12, AT3G57210, AT4G13010, AT5G13340, AT5G55720, scpl35, AT5G20790, XTH12, IAA16, AT3G46070, AT5G55210, AT3G47530, AT5G51560, CHX19, AT1G79075, PREP1, AT5G24480, AT2G35450, AGO4, SKIP3, FDM1, AT1G74330, AT4G02040, AT4G29310, AT1G19490,
AT3G61825, AT1G03150, LCBK2, AT3G42860, AT1G68300, AT4G38120, CAP1, AAP8, HCA2, AT5G41380, AT3G19880, AT3G43432, AT1G44960, AT4G13330, AT5G63085, AT4G35510, AT5G15500, PTR1, AT1G02210, AT5G27510, AT5G41840, AT3G49490, AT3G48810, AT3G28330, PK1,
TIL1, AT1G19025, LIP2, AT2G34300, AT4G28340, AT1G44414, BPS2, AT5G67170, AT5G07570, COP9, AT1G33360, AT1G01453, PUM4, AT2G21700, AT4G05170, GLR2.4, AT4G34840, GPAT7, TBL32, LSM1B, AT1G29357, EMB2369, AT1G50910, AT2G31345, AT2G38240,
AT4G23540, AT1G76250, AT5G49435, AT1G54950, AT2G44930, PUB24, AT3G06160, FKGP, AT2G30220, AT5G05910, AT4G13590, AT1G55930, AT3G24570, UGT71B8, AT3G21660, HHP3, ALMT9, SDH4, AT3G27120, AT4G19400, BAM7, GCN2, AT5G41580, AT5G22620, AT3G52765,
AT3G28200, AGL97, ABCB12, AT1G58060, GPDHC1, AT5G24690, SAP5, AT5G35970, NHL3, AT4G00905, AT3G48237, AT5G06220, AT3G02650, AT5G64541, HXK2, AT1G02330, PSF1, PUP10, AT3G50270, SAUR21, SPL12, RS2Z32, AT5G01595, EDA9, EPS1,
AT5G66240, AT2G41905, AT2G46780, AT2G42720, OHP, GPAT6, RPSAb, AT1G30925, AT2G47380, GEA6, AT5G62930, AT3G04350, EIP9, AT5G44300, NAP12, AT2G43540, AT5G03345, AT4G14000, AT1G80325, AT4G21926, AT1G64180, AT2G04100, AT3G21900, MIR864, AT5G09880,
XTH6, AT1G16260, PAL2, BARD1, AT3G61100, SRC2, AT2G16510, IAA5, AT2G34585, MSL4, DGD1, PHB5, DBR1, AT4G22240, AT2G46308, AT1G21070, AT5G58330, AT1G62150, E2F3, PAP9, AT5G49840, AT2G15580, AT4G23103, BSK9, AT1G53366,
SAB, AT1G64120, AT3G58660, AT1G15450, AT5G49138, CCS, FIP2, AT3G02890, DEG15, AT3G10526, NDPK2, AT4G21170, TCP8, AT1G26530, LPPbeta, AT4G38090, FBS2, DGL, AT2G01720, AT5G53080, AT5G51920, AT1G04445, AT5G16930, AT2G36295, AT4G19440,
PD1, AT1G73320, AT4G38030, AT5G18970, DOG1, TRXF1, AT3G09585, AT1G34630, AT5G49555, AT1G27880, AT4G25386, AT4G15242, Fes1C, AT4G03460, MIF3, RLP34, AT2G23672, AT1G04320, CAT5, AT1G06880, AT4G38560, AT3G07215, AT3G19440, AT3G14760, UMAMIT1,
PRA1.H, AT1G03020, AT1G12500, ACI1, AT3G07300, ATGSTF13, AT-IE, AT5G54030, AT5G57410, XT1, AT3G26610, AT3G61930, AT1G16445, AT2G41910, BSK1, AT5G02090, AT5G04050, AT4G29560, AT4G22720, HLS1, FBA4, AT3G06962, AT5G33393, PID2, AT1G59710,
AT5G65180, AT1G21770, AT4G39720, AT1G17350, OCT3, AT5G45510, AT5G41640, AT1G75360, EDA8, AT5G51900, AT5G15060, AT3G30235, AT1G27150, AT4G08960, NOXY2, AT5G25990, PSAH-1, HEN2, AT3G09430, MIR419, AVA-P4, MAPKKK18, AT2G31100, AT1G15015, AT3G02430,
PYL7, AT4G38825, AT1G31840, AT3G19508, AT5G66830, AT1G70600, RLP45, Phox4, AT1G23300, SNRK2.3, AT1G59850, AT3G26720, AT1G09390, AT4G35150, AT1G72030, AT3G42150, AT4G13955, AT5G50860, AT4G26460, AT3G61660, EDA10, HA5, HUB1, DEG14, RAP,
RIE1, AAC2, AT4G36750, AT2G44700, AT5G07890, AT1G11572, DL1B, AT2G07180, AT5G13620, AT5G28750, AT1G22270, AT5G22070, AT1G07500, AT3G44704, AT5G45472, AT5G24000, WTF1, AT1G17520, ERF14, AT4G03610, AT3G58600, RAB1C, AT5G14011, AT3G03890, AT1G11220,
ELM1, AT3G07120, RPT4A, AT2G37810, EMP1, AT5G60548, MSH4, GIK, IQD27, MAP1B, AT5G55508, AT1G78230, AGD6, AT3G54363, MENG, AT4G01328, AT1G65070, ORA47, AT3G50030, PDLP7, AT1G75210, PDF1A, AT5G24370, AT5G67010, AT4G09810,
AT1G63810, DRP3B, DIC3, AT1G47380, MRPL11, AT5G02570, AT4G13820, AT3G60270, AT5G16286, AT3G53600, AT3G44070, FAD6, AT2G43110, AT1G03560, ATSUV3, AT1G01250, AT3G19920, MCM5, AT4G39570, AT1G65230, AT3G03150, AT1G04770, DIN4, AT4G24231, AGP9,
AT5G08230, TBL21, ATSTE14B, AT2G06562, SYP122, AT2G16230, KAT3, AT1G05930, AT5G67290, AT4G14820, AT3G06142, AT1G80960, AT5G21020, GAUT13, AT1G02110, AT1G30070, AT3G15290, AT1G53180, AT5G63010, AT5G01910, ADT6, ARFD1A, AT1G35880, RALFL31, AT3G05230,
AT5G18180, AT1G31760, CYP98A9, AT5G14050, DDB2, AT2G04900, CAND1, RPB5E, AT2G31920, PWP2, AT1G68140, AT1G62970, AT5G44310, BTI3, ANT1, AT1G14470, AT5G57570, LCR50, SKIP2, AT3G19940, RHB1A, PERK3, RAD23C, AT2G46995, GLDH,
CLE17, AT5G60260, ATSERAT3;1, AT2G19630, AT5G09975, TI2, PLT1, AT4G24130, GDU1, AT3G42148, AT1G55880, AT1G72900, AT5G28615, AT2G12557, EMB2769, CRY3, NPX1, ECT2, AT4G18400, AT1G72160, AT5G40660, AT3G49330, AT4G18815, PHB3, AT1G77730,
AT4G16162, MYB78, MPK17, AT5G48040, AT1G14225, AT1G51370, AT2G46900, AT3G04732, AT1G66420, AT5G09540, ATBET12, AT1G54680, AT4G11270, AT1G55030, HMGB4, AT5G04170, AT5G23920, AT3G51450, GLR1.4, AT1G01810, AT3G54360, AT3G57120, AT3G11560, ENODL16, AT2G01010,
ENODL18, AT3G21950, PS2, RACK1C_AT, AT1G14686, CLE10, AT4G35320, AT4G10730, AT2G47280, AT3G14750, AT5G05330, ERS2, MRL1, AT5G17370, AT1G62790, AT2G42080, AT1G02190, AT3G52730, LSF1, AT5G01881, AT2G46493, SYNC1, AT2G03250, GCL2, AT5G26830,
AT3G23600, FT1, AT3G02530, SIR, AT2G01023, RBL10, AT2G41810, PAP23, AT1G67785, CRD1, AT3G11160, IQD30, AT3G30845, AT2G38330, AT2G01480, DCAF1, SDP6, AT2G44730, AT3G55780, MLO12, PSAD-2, AT5G64090, AT1G29320, ATPD, AT1G16290,
ADR1-L2, MIR158b, AT5G06580, GONST2, AT2G39415, AT1G13610, AT4G28200, HMA5, SKS1, AT1G57850, AT5G11850, AT5G65120, AT1G35435, AT1G78910, AT5G13200, AT1G16320, AT1G23220, PEX11E, AT2G40960, MYB5, ORTHL, AT5G38780, AT5G17280, AT5G02280, AT3G28958,
AT1G66820, AT3G49100, AT4G39240, AT1G52860, DYW1, AT2G45630, AT3G19520, AT4G39795, FBS4, AT3G02420, AAK6, AT1G03365, ABCG12, AT5G65445, AT5G26673, LSP1, AT2G04790, KRP2, AT5G09976, AT5G47090, OBE1, RABA1g, MIR848, EXL2, VAT1,
AR781, SPPL4, AT1G07476, AT1G16650, ESE1, AT3G09410, PRF5, AT1G19020, AT1G19230, LpxD2, LAX3, PTAC9, MPK2, AT1G19740, AT2G15630, FTRA2, AT3G18720, MEF21, AT3G61680, AT4G31010, AT1G73560, HRS1, SRS2, ORC5, ATCES1,
AP1, AT2G06960, MBD7, AT2G41225, PYRB, AT1G29760, AT3G11640, AT1G30880, AT3G19360, AT5G40960, AT3G59670, AT3G32896, AT5G18525, AT2G44060, TRM10, AT3G24542, AT3G48298, AT3G18950, OTP87, AT5G16220, AT1G03910, AT1G57720, AT4G17760, AT4G31340, AT1G77480,
AT5G09430, AT1G72790, AT2G37020, AT3G59068, AT5G50915, MIR172b, AT3G29180, AT2G01021, AT5G01670, AT5G67020, AT5G56369, AT5G51380, ZAT7, AT3G16300, AT2G20360, PCR1, AT2G39640, MEE32, AT3G59300, AT5G15880, UMAMIT35, AT1G16630, AT2G07521, NTL8, AT4G08330,
AT3G50895, AT2G33010, BETA-UP, Tic20-IV, APC7, AT2G43420, AT1G15530, AT3G26580, AT2G15440, AT5G55505, AT3G61560, AT3G18230, RAPTOR1, AT5G16285, AT4G40030, AT5G40847, AT4G26542, PREP2, LUL4, C/VIF1, AT3G48760, Cand3, AT4G21010, NTMC2T5.1, AT3G41979,
AT1G24350, PERK13, CAM3, AT5G58490, MAP1D, CalS7, AT3G05550, AT1G24310, AT3G45770, AT1G15165, AT3G63400, RHD4, NCED4, WRKY26, RSW3, WEE1, AT5G51530, ABCG4, AT3G01331, AT1G06360, SKIP4, AT5G63690, AT2G41178, AT1G13390, AT4G10940,
AT1G15260, AT5G19930, FADA, AT2G46630, AT1G74780, AtCDC48C, AT5G02450, AT4G35335, AT3G44830, PDE331, AT4G26980, RAB18, AT5G23480, AT3G17780, AT3G52960, AT5G36280, AT2G16270, SKIP5, AT2G21550, AT5G58340, AT5G65900, AT5G24490, AT5G47460, AT5G04885, AT1G30890,
SMT1, AT2G42670, AT3G32920, AT3G48620, AlaAT1, RTM2, AT5G61412, AT4G15980, AT3G10530, PNM1, AT5G16375, AT5G06210, CFIM-25, PnsB1, AT5G66260, AT1G13380, TIR1, AT3G13175, AT5G24570, AT3G24516, bHLH38, U3B, AT2G38090, AT3G01323, AT1G29952,
AT3G56120, AT5G47930, AT2G37660, AT5G63830, IAR4, MEE12, AT5G53592, AT1G74929, BIM2, AT5G48590, AT1G27990, AT4G15670, FRO3, SPT, AT1G43245, NEK3, AT1G04930, XRN2, AT2G47844, AT5G17560, CPD, AT3G47380, AT5G38212, AT3G51270, INT3,
TOC159, LBD4, HKL3, AT1G20310, NHX5, sks5, AT3G52105, AT5G19025, AT4G29250, MIR161, NAC004, AT5G62650, AT4G15885, AT3G02065, YLS2, AT2G43960, MRH2, SK20, AT1G10880, AT3G52790, AT1G35461, AT5G40080, AT2G39410, AT1G50920, PUP6,
AT3G54100, AT5G14900, AT5G14790, AT3G17152, NHL25, AT2G03850, PPa3, AT4G30100, AT2G02061, AT5G17570, c-NAD-MDH1, PRX52, AT3G56891, ABCG32, AT3G55390, AT2G19180, LAX1, LpxD1, AT3G45310, AT4G02940, AT5G02060, AT1G06475, DPE2, WIN1, AT5G04610,
AT5G67430, AT1G68238, MBD12, AT2G18150, ARPC3, AT5G23830, AT1G75890, AT4G06701, AT2G01810, CNGC18, AT5G40645, RFNR1, AT3G22070, AT3G11591, AT1G27590, TOM20-1, mtLPD1, AT3G30705, AT1G64185, HB-1, NUDX19, AT3G21290, AT2G01422, AT4G32990, AT4G05091,
AT5G03560, AT5G27410, HSF1, AT4G12360, AUG4, AT5G62080, AT1G48750, AT2G35410, AT2G17350, J20, GCH, AT5G47690, LPA3, AT4G38552, FZR3, PLMT, AT2G32630, AT5G50890, AT2G46250, MYB119, XXT4, SMP2, AT1G15385, SCO1, AT5G66840,
AT3G15534, AT2G18410, AT1G03740, XTH24, AT3G43583, AT4G28690, AT1G09483, AMT1;3, TIF3H1, ECR1, NF-YA6, XDH1, AT3G57700, AT2G21780, PHOS32, AT1G78265, AT1G02405, NRAMP1, AT3G51265, AT3G58140, AT4G28180, UBP17, AT2G35040, PLA2-ALPHA, XTH8,
WRKY24, AT2G30000, AT3G01329, TBL45, ABCI7, AT4G34320, AT1G53760, EXO84B, PEX19-2, CIL, AT3G59630, PGAZAT, DEG6, AT5G05520, AT2G22880, HIT1, AT2G38430, OLEO1, AT4G11790, AT4G35725, Tic20-II, AT5G18650, ARP6, RABH1a, ELF9,
AT2G41130, GLY1, AT3G13226, AT3G55720, AT1G70750, AT1G32172, CCD7, AT1G32260, AT5G60590, EMB2421, AT5G24155, HTB9, AT5G61490, AT2G04090, AT1G04778, AT5G17073, AT3G14740, AT1G64190, AT1G31870, AT5G04160, AT5G46730, IPK2a, AT5G01170, TL29, cPT1,
TRFL7, AT2G24320, AT4G28430, ELO3, AT4G39050, AT4G14385, PLDBETA1, CIPK15, CAX2, CDC48C, AT3G58610, AT1G23037, AT1G09490, AT1G02965, AT2G31902, MAML-4, AT2G40450, AT4G14120, AT5G41675, DELTA-OAT, AT2G34580, AT4G39930, AT5G02615, AT2G33180, GEM,
AT3G01620, AT4G19130, AT3G60897, AT3G28950, AT1G36060, AT3G02740, AT3G26930, AT5G02870, AT2G17442, AT5G57535, AT2G32320, RALFL33, UBC37, AT4G11745, AT4G15820, AT3G17770, AT1G27570, MIR162a, AT3G16990, MKK5, TIM, HSP1, RRF, GASA2, AT5G62200,
AT3G03230, ATE1, AT2G38100, AKR2, U49.1, PLS, AT3G11150, CLC-E, AT1G06840, AT4G22290, RH1, AT3G05830, DREB19, UNE10, AT2G45530, PHT1;7, AGL62, WRKY35, IREG1, MIR166c, APC8, AT3G12260, AT5G37050, AT1G67470, RLP16,
HDR, SFC, PAP22, RALFL6, AGL98, AT1G01910, AT5G48530, BPA1, IMS1, DREB2B, AT2G48060, AT1G69460, UMAMIT43-psi, AT5G51110, AT5G67411, AT1G50660, AT4G08691, GLCAK, AT3G48800, AGP20, AT2G33550, AGL26, ISPF, AT1G70120, CCR1,
AT5G56560, EMB2654, AT5G58160, AT3G50910, AT5G40750, AT1G52780, ARO4, AT3G01202, AT5G56260, AFH14, Cpn60beta2, AT1G32690, MTR4, SP1L4, DXPS1, AT2G44630, AT5G10625, AT1G48870, AT2G35050, AT5G61660, PME38, AT5G06280, AT3G19400, AT1G28140, PRP39,
AT4G09160, HKL1, CAL, GLDP2, SIGF, PUM10, EXPA9, AT5G09655, MGT4, BBX16, AT4G14900, AT3G49320, CBSX4, PRA1.B1, AT1G76840, TIM9, AT5G04710, ROPGEF12, AT3G04150, AT3G02930, AT5G58150, AT1G25360, AT1G73480, TCH3, AT1G33415,
AT-HSFA5, RH36, AT5G11310, TEL2, MEI1, PRA1.F1, AT1G27060, PDC2, AT5G14910, AT3G27180, AT2G34355, AGL23, AT1G29951, TET13, AT5G45200, ADS1, DHNAT2, AT3G61790, CIPK4, AT2G37310, AT5G55610, AT3G48490, AT2G17650, ZFP5, TAFII21,
AT2G39280, AT3G58480, AT4G32140, AT1G06030, AT3G28810, AT1G56140, AT3G13275, AT2G20362, AT5G62065, DER2.1, CSP41A, AT2G36670, AT5G13610, AT2G41760, AT3G51110, AT1G21990, AT1G79915, SRO2, SUS2, GRIK2, IRX12, CYP86A7, ATSTE24, ADS2, TAS1A,
AT5G60963, AT1G30800, AT4G37110, AT1G76720, AT1G43020, ABF3, DREB2C, AT2G44370, ATE2, AT4G02820, AT5G45790, AT4G31310, AT1G32520, OGG1, AT1G79020, PLA-I{beta]2, AT4G39672, SNRK2.4, IQD24, AOX1A, AT1G06900, AT1G63240, AK-LYS1, AT1G62422, FRL2,
AT5G40720, AT1G15900, AT3G13224, AT3G15111, AT1G62730, UBC28, AT3G60340, AT2G17360, AT3G60180, TAF15b, UBQ4, SYN1, AT2G35075, AT5G39020, AT5G67220, AT1G12800, AT1G02180, AT4G38670, UNE18, PIN6, ADNT1, AT4G11160, IRX14-L, AT3G44240, EXO70H6,
AT5G44760, AT5G27390, PAM68, AT4G26860, RARE1, SKS2, MYB1, AT3G14670, RAD51C, AT1G08800, SNOR37-2, E1 ALPHA, AT1G74450, AT2G41800, PIN1, SEF, AT1G59910, AT4G00590, AT3G60980, AT4G30390, AT5G15510, AT5G10920, AT2G39100, ENGase85B, AT5G06570,
AT2G37585, AT2G31410, AT3G55485, emb1688, AT5G22340, AT2G08986, AT1G53325, AT1G65020, AT4G36530, NTT, AT1G02890, AT5G20740, TIP3;1, AT1G20691, AT5G43960, CYP83B1, AT5G41270, AT5G58480, AT4G27652, KCS11, LSU3, AT3G26920, EMB1687, AT5G66567, PEX5,
AT2G44735, AT3G27415, AT3G06390, AT3G49645, AT3G09670, AT1G11050, AT5G06120, AT5G18790, NF-YC5, AT1G61770, AT3G03610, AT3G26147, AT1G49870, AT3G45490, AT4G01650, AT3G42660, EMB2219, SCL5, NTRA, ACBP3, CCC1, AT5G38980, AT2G45920, CKB1, PSBO2,
sks16, PLP3b, AT3G06210, AN, AT5G60460, SPR1, AT3G05170, AIG2, YUC7, PSAH2, AT5G59850, ZYP1a, SK13, ABCB26, AT4G27530, FLA13, AT4G05090, AT3G52470, NAS1, GPX4, UGE2, DHAR3, AT4G11655, NUDX25, SYCO ARATH,
AT4G28350, AT2G46930, AT1G63420, AT3G04600, AT1G51550, AT3G13160, AT1G79660, ACDO1, AT3G21781, ROPGEF4, AT2G05410, AT1G14450, SK21, AT5G42420, AT1G11630, AT5G08075, AT2G24560, PDV1, AT1G60010, ATMIN7, GTE8, AT1G73885, AT3G53890, AT5G66420, AT2G47370,
AT1G68950, AT5G11620, AT1G08530, AT1G77350, AT5G03980, AT2G22530, ABCB28, AT5G16130, AT3G07570, AT5G16890, AT2G38350, AT1G70650, MBD8, AT4G22460, AT4G17540, AT5G38370, AT4G39235, AT4G31441, AT1G80745, REV7, AT5G44590, ACR11, ASA2, AT4G26310, AT5G03930,
AT1G16270, AT5G05450, AT5G44540, AT3G51890, PAB1, AT5G49400, ICK1, RPH1, BSK3, AT3G14172, ZF14, ZPR3, WRKY58, AT5G22140, NAP7, AT3G63050, 2-Cys Prx B, AT1G64680, SELT, AT4G27790, IPP2, ALKBH2, AT4G10030, AT1G33250, AT2G16520,
COAD, ATMAP4K ALPHA1, AT1G69000, ATTRX4, AT1G32530, AT4G39986, AT5G45910, AT3G24690, AT1G26290, AT1G06002, AT3G01860, ACD11, TERT, AT5G39535, PP2-B10, RTFL15, MDAR1, AT3G47070, AT4G14270, AT4G15940, AT5G14970, AT3G25580, ENODL17, AT3G61010, AT5G19960,
AT3G03160, PRMT6, AT4G21580, NAC070, IMD3, PLAT1, AT4G14226, AT3G04525, ABCB29, ATERDJ2B, AT4G26670, RPI2, AT5G23250, FBX2, AT3G55680, LON3, LBD11, AT4G39404, AT5G21960, AT1G15250, AT5G34869, AT3G54630, AT1G03687, ALDH3I1, VIK,
AT3G58020, ERF6, ATPQ, PSKR2, AT3G02080, MTM2, RAD23B, RAE1, EMB1923, AT4G05632, AT1G44920, AT5G52720, PME3, AT3G32905, AT4G20160, AT3G19070, AT4G31000, PEP, APG10, ADT2, AT1G79520, RKD1, INP1, AT2G40765, AT3G04650,
AT1G71140, AT5G20580, PP2-A1, OFP12, AT5G11970, AT5G45920, DJ1C, AT2G23540, AT1G01870, MYB120, AT4G31875, AT5G38197, PABN1, AT1G66430, ASP1, UGLYAH, AT5G61495, TMM, AT5G49560, AT5G20370, EIF3B-2, AT3G20460, P5CS1, FTRA1, OSM34,
AT2G21720, AGO1, GDPD5, AT1G53370, ORP1A, AIP2, AT1G50630, AT4G12700, FEZ, ACX2, AT3G60960, AT5G15070, AT2G36770, MEE51, AT2G40820, AT1G11380, WOX14, AT5G65400, AT3G49820, AT1G55090, PAP26, AT2G20210, AT2G17033, AT3G13500, AT1G60230,
AT5G59650, RSR4, AT3G03350, AT1G29250, AT2G04235, RDM1, TMN1, NET3A, AT5G63620, AT4G09649, AT1G02620, AT4G04790, GAPCP-2, AT2G22060, VSR7, AT3G49560, UMAMIT44, AT3G18190, AT4G02370, AT1G30130, AT3G45880, AT3G56050, AT2G30985, AT2G25800, AT5G14720,
ATSMC2, AT5G51190, AT4G01410, AT2G45620, AT5G20430, AT1G49980, AT3G11470, WOX7, TLP2, AT2G14860, AT3G24710, AT1G26100, AT5G59070, COX17, AT2G47850, GATA3, emb1513, HK5, emb2737, RPS15, AT4G23760, TIP2, XTH13, AT1G32420, AT4G29410,
AT2G44640, MIR447a, AT2G41082, CXIP4, AT1G29540, AT1G26730, AT4G19140, AT5G04440, B73, RAP2.9, AT3G01720, SQE6, ABCG31, AT4G29990, AT4G01516, AOX1B, AT2G23321, AT1G08710, AT4G28020, AT3G52920, AT5G02960, CMT2, AT2G25560, AT1G65080, NUDT18,
FH4, HDG12, AT2G27285, AT5G25754, AT4G30410, AT2G34740, RS27A, AT4G16900, AT3G50540, UBC20, UDG4, AT5G54870, AT2G14878, AT5G61190, DAA1, AT1G18410, AT5G03990, DEL1, AT5G48110, GASA5, AT2G34530, AT2G35900, NCED3, XXT3, AT5G41670,
TOM5, AT1G50510, AT1G51650, AT3G14390, AT1G74448, RIN1, UGT85A7, EDA16, TLP11, AT1G18680, AT1G77122, AT4G11450, PIP1;5, AT3G27340, FHY1, AT2G25130, AT3G12880, HTR11, AT5G19050, PGL34, AT2G35460, FUS6, MED22B, AT3G12470, AT1G02960,
AT1G78450, HBT, AT1G74050, AT4G14230, AT2G30310, IQD5, AT3G05570, AT3G06890, ABCB3, FtsHi1, AT4G22350, NTH2, AT5G11230, AT2G36130, TSK, AT1G28500, AT4G01575, XID, AT-P4H-1, RPL3P, SNRK2.1, Tic20-V, AT4G33930, MOP10, AT1G10770,
AT5G27340, AT2G47690, NF-YC11, ATKRS-1, bZIP42, AT3G61105, sks15, AT3G45230, BGLU19, AT3G54750, WRKY27, AT5G56325, AT5G01175, AT1G80831, AKINBETA1, AT3G49200, AT3G01960, GSA2, Hsp70-15, PUB18, AT1G02060, BZIP25, NDA1, AT2G34970, AT5G09390,
AT5G45469, AT4G12060, NBP35, AT1G10580, AT4G38092, AT1G80060, GLT1, PAB7, AT1G75260, AT3G60200, AT1G72020, SQE2, SHW1, AT3G27410, Y14, AT5G04047, RPS6, AT3G58980, AT1G23660, AT5G60700, AT5G47030, AT4G40070, AT3G51190, AT4G03723, AT4G40040,
TRO, AT2G45315, RBOHB, DGK7, AT4G28260, MS5, BRCC36A, AT2G23390, AT1G10020, AT5G21970, AT3G23940, NAGS2, PUM13, SKdZeta, SAR1, PDE312, AT1G49100, TRX1, LUL3, AT4G18810, FKBP15-2, AT1G15710, AT5G59060, ABCB21, AT1G07310,
AT5G37667, AT2G02835, AT3G19200, AT1G68200

Regulon: ABR1 binding targets
Family: AP2EREBP
Product: Integrase-type DNA-binding superfamily protein
GEO sample: GSM1925011
